GO term: nuclear migration during mitotic telophase
Species: Aspergillus nidulans FGSC A4
Database: Gene Ontology annotations
Description: The dynein-driven microtubule based nuclear migration, whereby daughter nuclei are positioned away from the cell division site prior to cytokinesis.
Identifier: GO:0090561
Parent terms: is a nuclear migration along microtubule
Aspect: biological process
Evidence codes: IEA electronic annotation

Genes annotated directly (1):
- klpA: involved in, IEA
